# polyribonucleotide nucleotidyltransferase activity

Organism: Rattus norvegicus
Source: Gene Ontology annotations
Aspect: molecular function
Evidence codes: IBA biological aspect of ancestor; IDA direct assay; IEA electronic annotation; ISO sequence orthology

Catalysis of the reaction: RNA(n+1) + phosphate = RNA(n) + a nucleoside diphosphate.

Genes annotated directly (1):
- Pnpt1 (polyribonucleotide nucleotidyltransferase 1): enables, IDA PMID:7295810; IEA; IBA; ISO

Identifier: GO:0004654
Parent terms: is a nucleotidyltransferase activity
